Organism: Homo sapiens
Source: Probes & Drugs

Targets (6):
- OPRK1 (opioid receptor kappa 1): biochemical pActivity 5.21
- RORC (RAR related orphan receptor C): biochemical pActivity 4.55
- TGR: biochemical pActivity 4.4
- NPSR1 (neuropeptide S receptor 1): biochemical pActivity 4.6
- LMNA (lamin A/C): biochemical pActivity 4.55
- MAPT (microtubule associated protein tau): biochemical pActivity 4.4

Compound: ML138 Analog
